# toxic substance binding (GO:0015643)

Organism: Mus musculus
Source: miEAA, GO Annotations indirect mature

microRNAs (28):
- mmu-miR-17-5p
- mmu-miR-223-3p
- mmu-miR-130a-3p
- mmu-miR-148a-3p
- mmu-miR-130b-3p
- mmu-miR-3089-5p
- mmu-miR-470-5p
- mmu-miR-1195
- mmu-miR-466f-3p
- mmu-miR-301a-3p
- mmu-miR-301b-3p
- mmu-miR-127-5p
- mmu-miR-19b-3p
- mmu-miR-672-3p
- mmu-miR-375-3p
- mmu-miR-3065-5p
- mmu-miR-128-3p
- mmu-miR-3097-3p
- mmu-miR-19a-3p
- mmu-miR-124-3p
- mmu-miR-1199-5p
- mmu-miR-669c-3p
- mmu-miR-148b-3p
- mmu-miR-22-3p
- mmu-miR-152-3p
- mmu-miR-411-3p
- mmu-miR-466q
- mmu-miR-467f
